WAY-312308
Homo sapiens, Probes & Drugs

Targets (5):
- MEN1 (menin 1): biochemical pActivity 4.65
- RORC (RAR related orphan receptor C): biochemical pActivity 5.05
- LMNA (lamin A/C): biochemical pActivity 4.8
- KMT2A (lysine methyltransferase 2A): biochemical pActivity 4.65
- MAPT (microtubule associated protein tau): biochemical pActivity 4.8
